viral exocytosis (GO:0046754)
Mus musculus, miEAA, GO Annotations indirect mature

microRNAs (1):
- mmu-miR-181a-5p
